# GATAD2B (GATA zinc finger domain containing 2B)

Organism: Homo sapiens
Source: ChEA3 tissue library, breast
Content: genes co-expressed with the factor in samples of this tissue

Co-expressed genes (300):
SCAF4, UBAP2L, SMARCC1, RP11-157L3.6, SNX27, MTRNR2L8, NCOA6, MTRNR2L6, POGZ, NDUFA5P2, ACTG1P21, NUP214, CREB3L2, TULP4, PRRC2C, HSPA8P14, TPM3, HIVEP1, SLC25A44, RP11-927P21.12, THAP5P1, CASP2, WNK1, RP11-759L5.2, YY1AP1,
ASH1L, UBAP2, RPRD2, ATP5F1BP1, EP300, ATP6V0E1P3, RPL10L, MTCL2, PRDM2, TMED11P, OR52P1, RP11-416L21.2, SRCAP, CLMN, NPM1P8, ACTBP11, CCNI, CREBBP, AP000662.9, SEC61A2, SLC2A3P1, H1-1, RPL29P24, ANKRD17, MLLT10,
VANGL2, OR52N3P, MTRNR2L2, TP53BP2, TCF7L2, SRRM1, CTC-260E6.7, ROPN1, UBN2, TET1, PHF21A, TULP3, HSPE1P28, RP11-352B15.5, GOLPH3L, ARHGEF11, RP11-598P20.3, MTMR12, SETD5, ARF1, CTD-2339M3.1, C1orf198, CTC-432M15.3, MED14, RP11-214K3.5,
ETV6, ATF7, SFT2D2, EIF4EBP2, AGO2, PHACTR4, RP11-927P21.6, SPEN, STK35, ETV3, CBX5, USF3, PIP5K1A, SERTAD2, NOL4L, DDI2, RP11-76H14.5, ILF2, BNIP3P27, NHSL1, PBX1, PFN1P10, KMT2A, RP11-1113L8.6, PCDHGC4,
IL12RB2, PRR14L, ARHGAP21, BICRAL, ZNF318, LAGE3P1, PUM1, ZNF571, NF1, FOXJ2, FLT1P1, PRKAR1AP1, YLPM1, GAPDHP63, RP11-427P5.2, MTRNR2L10, LATS1, ZDHHC9, MTRNR2L13, RNMT, KANSL1, ATXN7L1, AC090960.1, IRF2BP2, ATF7IP,
ZMIZ1, HUWE1, LARP4B, MRTFB, WASF4P, YWHAQP6, KPNA4, NFIB, ZNF462, POU2F1, SMG7, CDC73, ATXN2, SMARCA2, NFAT5, RAPH1, SERTAD4, GNAI2P1, RP11-571E6.1, BCL9, ZNF521, FAM222B, RP4-803A2.1, TTLL4, ZNF93,
HNRNPUL1, RBM33, HCFC1, PATL1, ZNF384, POM121C, NOTCH2NLA, TRPS1, RNF38, RP11-21M7.2, FKBP1AP2, GORASP2, CCDC6, MEX3A, INO80D, PHC1P1, IPO9, KIAA1549, GAPDHP46, RP11-138C24.2, WAC, REPS1, NDUFS5P1, TMEM50B, KMT2E,
CNOT4, FOXJ3, NIPBL, KDM3B, SETD2, CTA-331F8.1, PADI2, CHTOP, AC024067.1, OCLM, R3HDM1, MUC5B, PPP1R10, JTBP1, TARDBP, NFIX, BTBD3, RP11-95J11.1, COBL, MTRNR2L11, DYRK1A, RP11-762I7.5, TPM3P1, ZNF609, RAB25,
MARF1, RP11-551G24.2, MED12, KMT2C, ESRP1, RP11-274B21.1, ZNF507, EFNA4, MTF1, SPDYE2, AC006026.12, RCAN3, USP54, KIF1B, WASF2, BCORL1, GPBP1L1, PROSER1, POM121, ASXL2, USP24, PTBP3, RP11-247I13.6, RFX7, RP11-72I2.1,
PHF8, CHD7, XYLB, ATF6, LRP6, PHF24, YTHDF3, GID4, LARP1, MTRNR2L1, KMT2D, TENT4A, PPP1R9A, NCOA2, AAK1, S100A1, ROPN1B, GAB1, ARID1B, RREB1, SAP130, RPL6P12, PLAGL2, WNK3, RP11-491H9.4,
BCL11A, RPL17P46, PHC3, ERC1, RPS29P22, GPATCH8, RP11-241J12.1, CSNK2A2, ANP32E, CEP350, ZNF460, DLX5, GSK3B, KB-1205A7.1, QSER1, ZBTB39, KAT6A, KIAA1671, EIF4ENIF1, ARHGAP32, SIN3A, R3HDM2, PHLPP1, DVL3, RP11-367H5.8,
NCKAP5, ALMS1, LRRC37B, ZMYM4, RPL4P3, LSM14A, POMK, ZCCHC14, MKI67, PLCH1, TCF20, SEPTIN3, PPRC1, RAB7A, SFMBT2, PRIMA1, ERP27, MEF2D, DDX17, GARIN6, HMGN1P2, OR52E7P, UBR4, MEF2A, SMG1
